melanocyte proliferation
Sus scrofa, Gene Ontology annotations

The multiplication or reproduction of melanocytes, resulting in the expansion of a cell population. A melanocyte is a pigment cell derived from the neural crest. It contains melanin-filled pigment granules, which give a brown to black appearance.

Identifier: GO:0097325
Parent terms: is a epithelial cell proliferation
Aspect: biological process
Evidence codes: IEA electronic annotation

Genes annotated directly: involved in, IEA (4):
- OR51E2
- FAP (fibroblast activation protein alpha)
- CLEC12B (C-type lectin domain family 12 member B)
- WNT5A (Wnt family member 5A)
